microRNA set: UUCGAGG
Species: Arabidopsis thaliana
Database: miEAA, miRBase Seed family mature

microRNAs (1):
- ath-miR5646
